mll1/2 complex
Homo sapiens, Harmonizome dataset GO Cellular Component Annotations

A protein complex that can methylate lysine-4 of histone H3, and which contains either of the protein subunits MLL1 or MLL2 in human, or equivalent in other species. (Gene Ontology, GO_0044665)

Link: http://amigo.geneontology.org/amigo/term/GO:0044665
Set type: cellular component
Association: gene-cellular component associations from curated gene annotations
Measurement: association by literature curation

Genes (27):
- TEX10 (testis expressed 10)
- BACC1 (BPTF associated chromatin complex component 1)
- TAF1 (TATA-box binding protein associated factor 1)
- MCRS1 (microspherule protein 1)
- HCFC1 (host cell factor C1)
- TAF6 (TATA-box binding protein associated factor 6)
- INO80C (INO80 complex subunit C)
- LAS1L (LAS1 like ribosome biogenesis factor)
- RUVBL1 (RuvB like AAA ATPase 1)
- TAF4 (TATA-box binding protein associated factor 4)
- CHD8 (chromodomain helicase DNA binding protein 8)
- MGA (MAX dimerization protein MGA)
- RUVBL2 (RuvB like AAA ATPase 2)
- PELP1 (proline, glutamate and leucine rich protein 1)
- RNF2 (ring finger protein 2)
- TAF7 (TATA-box binding protein associated factor 7)
- PHF20 (PHD finger protein 20)
- SENP3 (SUMO specific peptidase 3)
- RBBP5 (RB binding protein 5, histone lysine methyltransferase complex subunit)
- KANSL1 (KAT8 regulatory NSL complex subunit 1)
- WDR5 (WD repeat domain 5)
- KAT8 (lysine acetyltransferase 8)
- TAF9 (TATA-box binding protein associated factor 9)
- KMT2A (lysine methyltransferase 2A)
- PRPF31 (pre-mRNA processing factor 31)
- MAX (MYC associated transcriptional regulator X)
- E2F6 (E2F transcription factor 6)
